Set: barx2
Organism: Homo sapiens
Source: Harmonizome dataset GeneRIF Biological Term Annotations
Set type: biological term
Association: gene-biological term associations from literature-supported statements describing functions of genes
Measurement: association by literature curation
BARX homeobox 2. This gene encodes a member of the homeobox transcription factor family. A highly related protein in mouse has been shown to influence cellular processes that control cell adhesion and remodeling of the actin cytoskeleton in myoblast fusion and chondrogenesis. The encoded protein may also play a role in cancer progression. [provided by RefSeq, Jul 2008] (NCBI Entrez Gene Database, 8538)

Genes (2):
BARX2, ESR1
